Organism: Homo sapiens
Source: ChEA3 tissue library, osteoblast
Content: genes co-expressed with the factor in samples of this tissue

Co-expressed genes (300):
TMEM234, CCDC142, RHOF, ANKS3, NADSYN1, DYNLT4, MYL5, IFT27, PTCH2, SCAND2P, CTD-2369P2.10, RNF215, FCSK, USP35, ANKZF1, SETD4, ZBTB48, ELMO3, LMBR1L, DNAH1, CROCCP3, EME2, MIB2, ZNF875, ZNF335,
FBXL8, TBC1D27P, PLEKHM1P1, NEIL1, STAG3L5P, CAPS, ZNF701, N4BP2L1, SMG1P7, ZNF75A, HOOK2, ABCA7, CCDC17, CTC-479C5.12, TP53I13, RP11-574K11.31, Z97634.3, ZNF600, BTBD19, CTC1, PATL2, MZF1, RRN3P1, NBR2, PPWD1,
PRRT3, ZNF211, SLC25A37, SETD6, AKAP8L, KMT5C, UBAP1L, SULT1A3, SLC16A4, LUC7L, SPATA18, HEMK1, ZNF226, SLC2A11, DENND6B, WASH5P, PKD1P1, ZNF493, ABCD4, ANKRD13D, SCART1, POLR1HASP, TUBGCP6, RABL2A, FBF1,
EFHC1, PKD1P6, AC024560.3, MAN2C1, ENOSF1, WASH6P, GDPD3, SDHAP1, THTPA, ECHDC2, MAMDC4, WDR73, MAPK8IP3, OGFOD2, CCDC66, RNF207, MICALL2, C3orf62, MDM2, PARP8, UBE2Q2P1, ANKRA2, MSS51, CARINH, YJU2B,
GSAP, N4BP2L2, BEST1, MST1R, SPATA20, EP400P1, H2BC5, MTRF1, ABCA10, STAG3, PPP1R16A, AMT, OSBPL10, EPN3, NSUN5P1, LCAT, D2HGDH, ORAI3, ACP6, RP11-551L14.4, CAPN10, FRG1HP, PPOX, PPM1D, ZNF514,
PYROXD2, VSIG8, BDH2, ZFYVE28, GSDMB, FBXW7, SGSM2, DCDC2B, CALCOCO1, CHKB, TMEM190, H4C8, MIMS2, ELMOD3, AP000347.2, WRAP73, AP1G2, MTHFSD, MROH1, C8orf44, AZIN2, SLC12A4, PARP6, ME3, LIX1,
L3MBTL1, CHIC2, CUL9, TRMT44, MRNIP, ISCU, SZT2, POLM, PDXDC2P, DNAI4, E4F1, CSPG4P10, PHYKPL, DNHD1, ZNF814, APBA3, MSANTD1, TRADD, H3C13, ERMARD, PLXNB2, RSRP1, HIBADH, ALPK1, ANTKMT,
PTCD1, DNASE1L2, RFFL, SLC25A34, ZNF333, GIMAP2, POLL, ZNF7, RP4-597J3.1, WDR97, CCDC40, ZSCAN26, VARS2, TMED4, CLK3, PILRB, PRSS53, STAT2, ZFTRAF1, WSB1, OGT, GPT, RP4-800G7.2, DNASE1, TRIM22,
ZSCAN18, PDCD7, RP11-958N24.1, ZNF692, NKPD1, VMP1, RHBDL1, CENATAC, SUZ12P1, SLC26A1, CCS, QTRT1, FBXO44, FLYWCH1, NOXA1, FAM193B, TSNAXIP1, ACTR3C, TMEM80, STAG3L3, H3C15, H3C14, FLCN, PKD1, STK11IP,
NISCH, CPSF4, STRADB, ACCS, HERC2P9, SLC26A10P, C9orf50, TAS2R18P, KLHL22, GPR108, RUFY1, PLK3, H2AC6, ZNF419, ZNF589, FEZF2, NINL, CTD-2540L5.9, AOPEP, LYPLAL1, GOLGA2P7, CATSPER2, DLEC1, RCCD1, NSUN5P2,
RP11-123C21.3, H4C1, CCDC78, CCDC57, HSD11B1L, LETMD1, CELA2A, RP11-411B6.6, SCARF1, SCNN1D, EFCAB5, ACAD8, PCMTD1, WDR27, ING5, ZNF667, RP11-697N18.1, ATG16L2, RPL31P20, PABPC1L, TP53BP1, HPX, SPATA7, AMDHD2, KDM4B,
DMWD, UCN, SPG7, ZNF276, P4HTM, VMAC, ZNF37BP, TPRG1, ACAD10, DUSP28, BBC3, TRAPPC12, ZNF251, ZNF316, TNK2, ZNF543, FADS3, BMP2KL, MLYCD, TAS1R3, ZNF767P, PLSCR2, RECQL5, ABCA9, HSD17B3

Transcription factor: ZNF133 (zinc finger protein 133)
